# hsa-miR-96

Organism: Homo sapiens
Source: Harmonizome dataset TargetScan Predicted Nonconserved microRNA Targets
Set type: microRNA
Association: target gene-microRNA associations predicted using nonconserved miRNA seed sequences
Measurement: association by computational motif search

microRNA 96. microRNAs (miRNAs) are short (20-24 nt) non-coding RNAs that are involved in post-transcriptional regulation of gene expression in multicellular organisms by affecting both the stability and translation of mRNAs. miRNAs are transcribed by RNA polymerase II as part of capped and polyadenylated primary transcripts (pri-miRNAs) that can be either protein-coding or non-coding. The primary transcript is cleaved by the Drosha ribonuclease III enzyme to produce an approximately 70-nt stem-loop precursor miRNA (pre-miRNA), which is further cleaved by the cytoplasmic Dicer ribonuclease to generate the mature miRNA and antisense miRNA star (miRNA*) products. The mature miRNA is incorporated into a RNA-induced silencing complex (RISC), which recognizes target mRNAs through imperfect base pairing with the miRNA and most commonly results in translational inhibition or destabilization of the target mRNA. The RefSeq represents the predicted microRNA stem-loop. [provided by RefSeq, Sep 2009] (NCBI Entrez Gene Database, 407053)

Genes (243):
GBP5, RGPD2, RGPD1, RDH11, DEUP1, ZNF667, ALG2, CD36, CRYGS, OR10W1, MTR, ULBP1, ALKBH1, CALCRL, EIF5AL1, CIMIP6, RNLS, SPAG8, WDR72, MTRR, DISC1, TRIM40, HSP90AA1, GPR135, SPAG17,
KIDINS220, PNPLA1, OXGR1, CLDN20, ACP3, STAR, PARP15, SIK3, NDUFB4, DPYD, STK33, C12orf60, ITGA6, MRPL48, SFRP4, SDR42E1, RNASEH2B, HTR2B, EDAR, OLR1, C10orf67, ZNF577, TWSG1, TMEM52B, SLC4A10,
DENND1A, GAD2, DPH5, ZNF248, DENND5A, ZNF850, AQP2, SNX7, ARHGAP12, ZNF772, FEV, INF2, EEFSEC, HOMER1, HDHD2, RIT1, CTXN2, MRPL42, DAB2, ZMYND19, SPIN4, ERAP2, COMMD5, RPAP3, MPV17L,
RAD51, VAMP5, HRNR, PTPMT1, APRT, CEP19, ELAPOR1, LRCH2, PDE6C, PES1, ELOVL5, ECT2, LDB2, CD300A, CASP9, TM4SF20, GSTM2, FADS1, ADGRL4, ZSWIM7, SMC2, CLN5, FKBP1A, VPS35L, POLI,
INSIG2, PCDHB6, LMNA, MECOM, PTH, GLB1, SPESP1, ASB5, TBX5, ZFAT, ANLN, ZNF782, GTPBP2, MMS22L, DNAJB8, MYOCD, TMEM114, RBM17, CALHM4, TOP3A, HIKESHI, TM6SF1, KLHL32, PLAAT5, ARHGEF38,
TUFM, COL4A6, SYT16, TMEM235, CDK17, LPAR6, GLYATL2, NSUN6, GPR12, SLC29A3, ACSF2, STRBP, TXNDC15, APBB2, MBD4, DPH6, SERPINA11, FIGNL1, PDE1A, NEUROD4, TSPEAR, LINC01565, MKRN1, POLE3, MAP7D2,
SS18, CCDC137, CLEC1A, TBC1D24, NLN, FUCA2, FZD6, ZFR2, CCNA1, DNAJC30, ZNF175, FSTL1, C18orf54, SIN3A, ZNF480, CAV1, PHKA1, TMEM92, TMEM150A, VCPIP1, KLHDC9, TPR, ZNF585A, LEPR, SCARB1,
TRPC6, GATAD1, SGTB, RDH5, BDKRB2, MED14, FLYWCH1, EEF1E1, PPFIA4, DZIP1, F11, ECPAS, SYNPO2, FKBP7, SLC36A2, ANO5, SH3BP2, CAMKK2, ODF2L, TRPA1, PCDH11X, ANKRD44, C1orf174, EXT1, GOLGA6L6,
C6orf89, KCNG3, GOLGA6L1, ITGB2, CDC14A, NR4A3, VAMP8, RYK, FGD2, HOXA5, CTSV, SPMIP4, MYRF, DERL3, STX17, ZNF585B, TMEM236, SYNGR1, ANKRD36B, KLRG2, LSMEM2, CATSPER2, CCDC198, FYB1, MIPOL1,
ZPBP, IL17B, ARL4D, RAB8B, TMPRSS12, PGM5, TRPC5, NSMF, SCARA5, CLDN22, ANGPTL6, SH3D19, TMPRSS11BNL, PTPN3, LOC100507462, DCAF11, SYBU, GPANK1

Link: http://www.targetscan.org/cgi-bin/targetscan/vert_70/targetscan.cgi?mirg=hsa-miR-96
